Asxl1 (ASXL transcriptional regulator 1)
Mus musculus, TransmiR v3, ChIP-seq

Level 1: binding at a predicted promoter (123):
mmu-let-7i, mmu-mir-101c, mmu-mir-1192, mmu-mir-12180, mmu-mir-12186, mmu-mir-12188, mmu-mir-12191, mmu-mir-12192, mmu-mir-12193, mmu-mir-12197, mmu-mir-12201, mmu-mir-12206, mmu-mir-128-1, mmu-mir-138-2, mmu-mir-149, mmu-mir-15a, mmu-mir-16-1, mmu-mir-1843a, mmu-mir-1902, mmu-mir-1931, mmu-mir-1932, mmu-mir-1933, mmu-mir-1945, mmu-mir-1946b, mmu-mir-1947,
mmu-mir-1956, mmu-mir-1970b, mmu-mir-1970c, mmu-mir-1b, mmu-mir-219a-1, mmu-mir-22, mmu-mir-26b, mmu-mir-290a, mmu-mir-291a, mmu-mir-291b, mmu-mir-292a, mmu-mir-293, mmu-mir-294, mmu-mir-295, mmu-mir-3063, mmu-mir-3069, mmu-mir-3077, mmu-mir-32, mmu-mir-3471-1, mmu-mir-34b, mmu-mir-34c, mmu-mir-505, mmu-mir-5101, mmu-mir-5104b, mmu-mir-5106,
mmu-mir-5119, mmu-mir-5121, mmu-mir-5124b, mmu-mir-5129, mmu-mir-5130, mmu-mir-5136, mmu-mir-5615-1, mmu-mir-5619, mmu-mir-5620, mmu-mir-5624, mmu-mir-5627, mmu-mir-6236, mmu-mir-6345, mmu-mir-6374, mmu-mir-6376, mmu-mir-6399, mmu-mir-6403, mmu-mir-6538, mmu-mir-6541, mmu-mir-684-1, mmu-mir-687, mmu-mir-688, mmu-mir-6899, mmu-mir-6902, mmu-mir-6914,
mmu-mir-6915, mmu-mir-6920, mmu-mir-6929, mmu-mir-6930, mmu-mir-6935, mmu-mir-6940, mmu-mir-6953, mmu-mir-6977, mmu-mir-7012, mmu-mir-7022, mmu-mir-7025, mmu-mir-7026, mmu-mir-7027, mmu-mir-7029, mmu-mir-7033, mmu-mir-7036a, mmu-mir-7042, mmu-mir-7046, mmu-mir-705, mmu-mir-706, mmu-mir-7075, mmu-mir-7077, mmu-mir-7078, mmu-mir-7085, mmu-mir-7087,
mmu-mir-7089, mmu-mir-7093, mmu-mir-7212, mmu-mir-7227, mmu-mir-7231, mmu-mir-743a, mmu-mir-743b, mmu-mir-760, mmu-mir-7655, mmu-mir-7666, mmu-mir-7671, mmu-mir-7672, mmu-mir-7687, mmu-mir-804, mmu-mir-8098, mmu-mir-8101, mmu-mir-8102, mmu-mir-8104, mmu-mir-8105, mmu-mir-8108, mmu-mir-8114, mmu-mir-8120, mmu-mir-879

Level 2: binding at a promoter supported by high-throughput data (139):
mmu-mir-6946, mmu-mir-719, mmu-mir-7669, mmu-mir-151, mmu-mir-6907, mmu-mir-7079, mmu-mir-7074, mmu-mir-1191a, mmu-mir-1927, mmu-mir-7225, mmu-mir-7006, mmu-mir-500, mmu-mir-3076, mmu-mir-7081, mmu-mir-692-2, mmu-mir-7118, mmu-mir-7019, mmu-mir-5623, mmu-mir-3473d, mmu-mir-1893, mmu-mir-7064, mmu-mir-207, mmu-mir-1904, mmu-mir-3535, mmu-mir-6956,
mmu-mir-3068, mmu-mir-7667, mmu-mir-574, mmu-mir-6942, mmu-mir-8118, mmu-mir-6934, mmu-mir-1982, mmu-mir-7001, mmu-mir-6945, mmu-mir-6926, mmu-mir-362, mmu-mir-6955, mmu-mir-698, mmu-mir-9769, mmu-mir-33, mmu-mir-7670, mmu-mir-702, mmu-mir-7673, mmu-mir-6984, mmu-mir-6951, mmu-mir-30c-1, mmu-mir-7092, mmu-mir-1938, mmu-mir-5618, mmu-mir-6979,
mmu-mir-8106, mmu-mir-143, mmu-mir-7013, mmu-mir-1958, mmu-mir-6897, mmu-mir-682, mmu-mir-7017, mmu-mir-7009, mmu-mir-7068, mmu-mir-3084-2, mmu-mir-7065, mmu-mir-3474, mmu-mir-3094, mmu-mir-6963, mmu-mir-3473e, mmu-mir-598, mmu-mir-3473g, mmu-mir-3064, mmu-mir-693, mmu-mir-6516, mmu-mir-582, mmu-mir-7238, mmu-mir-320, mmu-mir-7067, mmu-mir-186,
mmu-let-7f-1, mmu-mir-6910, mmu-mir-6900, mmu-mir-532, mmu-mir-16-2, mmu-mir-6988, mmu-mir-7682, mmu-mir-6958, mmu-mir-7663, mmu-mir-423, mmu-mir-686, mmu-mir-7219, mmu-mir-6986, mmu-mir-188, mmu-mir-6371, mmu-mir-15b, mmu-mir-219c, mmu-mir-677, mmu-mir-6407, mmu-mir-8092, mmu-mir-6948, mmu-mir-30e, mmu-mir-7a-1, mmu-mir-707, mmu-mir-763,
mmu-let-7a-1, mmu-mir-5621, mmu-mir-3572, mmu-mir-1960, mmu-mir-664, mmu-mir-761, mmu-mir-721, mmu-mir-350, mmu-mir-199a-2, mmu-mir-6975, mmu-mir-7024, mmu-mir-8097, mmu-mir-1957a, mmu-mir-1930, mmu-mir-1906-2, mmu-mir-7071, mmu-let-7d, mmu-mir-692-3, mmu-mir-7116, mmu-mir-1291, mmu-mir-7674, mmu-mir-8112, mmu-mir-214, mmu-mir-501, mmu-mir-7073,
mmu-mir-5125, mmu-mir-8094, mmu-mir-6954, mmu-mir-692-1, mmu-mir-7069, mmu-mir-145a, mmu-mir-5622, mmu-mir-491, mmu-mir-6947, mmu-mir-103-1, mmu-mir-3098, mmu-mir-3092, mmu-mir-1898, mmu-mir-6994
